Organism: Mus musculus
Source: miEAA, GO Annotations indirect mature

microRNAs (105):
- mmu-let-7b-5p
- mmu-let-7e-5p
- mmu-miR-105
- mmu-miR-1192
- mmu-miR-1195
- mmu-miR-1199-5p
- mmu-miR-124-3p
- mmu-miR-1264-3p
- mmu-miR-129-1-3p
- mmu-miR-129-2-3p
- mmu-miR-129-5p
- mmu-miR-149-5p
- mmu-miR-150-5p
- mmu-miR-15a-5p
- mmu-miR-17-5p
- mmu-miR-181a-5p
- mmu-miR-182-3p
- mmu-miR-182-5p
- mmu-miR-185-5p
- mmu-miR-1896
- mmu-miR-1905
- mmu-miR-1912-3p
- mmu-miR-1931
- mmu-miR-1943-5p
- mmu-miR-1955-3p
- mmu-miR-1971
- mmu-miR-1981-5p
- mmu-miR-19b-3p
- mmu-miR-1b-5p
- mmu-miR-203-3p
- mmu-miR-204-5p
- mmu-miR-210-3p
- mmu-miR-211-5p
- mmu-miR-223-3p
- mmu-miR-24-3p
- mmu-miR-27a-3p
- mmu-miR-291a-3p
- mmu-miR-294-3p
- mmu-miR-295-3p
- mmu-miR-297a-5p
- mmu-miR-297b-5p
- mmu-miR-297c-5p
- mmu-miR-301b-3p
- mmu-miR-302a-3p
- mmu-miR-302b-3p
- mmu-miR-302d-3p
- mmu-miR-3062-5p
- mmu-miR-3064-5p
- mmu-miR-3065-5p
- mmu-miR-3085-3p
- mmu-miR-3087-3p
- mmu-miR-3089-5p
- mmu-miR-3097-3p
- mmu-miR-3097-5p
- mmu-miR-30e-5p
- mmu-miR-3110-5p
- mmu-miR-324-3p
- mmu-miR-329-3p
- mmu-miR-339-3p
- mmu-miR-343
- mmu-miR-344d-3p
- mmu-miR-344e-3p
- mmu-miR-3473a
- mmu-miR-3473d
- mmu-miR-34b-5p
- mmu-miR-362-3p
- mmu-miR-362-5p
- mmu-miR-376c-3p
- mmu-miR-410-3p
- mmu-miR-425-5p
- mmu-miR-466b-3p
- mmu-miR-466c-3p
- mmu-miR-466d-5p
- mmu-miR-466f-3p
- mmu-miR-466h-5p
- mmu-miR-466i-5p
- mmu-miR-466j
- mmu-miR-466k
- mmu-miR-466l-3p
- mmu-miR-466l-5p
- mmu-miR-466m-3p
- mmu-miR-466m-5p
- mmu-miR-466n-5p
- mmu-miR-466o-3p
- mmu-miR-466p-3p
- mmu-miR-487b-3p
- mmu-miR-495-3p
- mmu-miR-5125
- mmu-miR-5127
- mmu-miR-544-5p
- mmu-miR-667-3p
- mmu-miR-669m-5p
- mmu-miR-674-5p
- mmu-miR-679-3p
- mmu-miR-690
- mmu-miR-696
- mmu-miR-717
- mmu-miR-741-3p
- mmu-miR-743a-3p
- mmu-miR-743b-3p
- mmu-miR-758-3p
- mmu-miR-804
- mmu-miR-881-3p
- mmu-miR-882
- mmu-miR-9-5p

microRNA set: regulation of sensory perception of pain (GO:0051930)
